GO term: uridylyltransferase activity
Species: Bos taurus
Database: Gene Ontology annotations
Description: Catalysis of the transfer of an uridylyl group to an acceptor.
Identifier: GO:0070569
Synonyms: uridyl transferase activity; uridyltransferase activity
Parent terms: is a nucleotidyltransferase activity
Child terms with annotated genes: UDP-N-acetylglucosamine diphosphorylase activity (1); UDP-glucose:hexose-1-phosphate uridylyltransferase activity (1); RNA uridylyltransferase activity (3); UTP-monosaccharide-1-phosphate uridylyltransferase activity (1); UDP-N-acetylgalactosamine diphosphorylase activity (1)
Aspect: molecular function
Evidence codes: IEA electronic annotation

Genes annotated directly (3):
- UGP2 (UDP-glucose pyrophosphorylase 2): enables, IEA
- UAP1 (UDP-N-acetylglucosamine pyrophosphorylase 1): enables, IEA
- UAP1L1 (UDP-N-acetylglucosamine pyrophosphorylase 1 like 1): enables, IEA

Further genes annotated to more specific terms (4):
GALT, TUT1, TUT7, TUT4
